Organism: Nakaseomyces glabratus CBS 138
Source: Gene Ontology annotations
Aspect: cellular component
Evidence codes: IEA electronic annotation

Genes annotated directly: part of, IEA (13):
CAGL0H00462g, CAGL0F01045g, CAGL0L04840g, CAGL0K03135g, CAGL0J11220g, CAGL0K02717g, CAGL0K09768g, CAGL0G07931g, CAGL0M06501g, CAGL0H05511g, CAGL0F07073g, CAGL0M02849g, CAGL0I01826g

Further genes annotated to more specific terms (2):
SSU, VAR1

GO term: small ribosomal subunit
The smaller of the two subunits of a ribosome.
Identifier: GO:0015935
Synonyms: ribosomal small subunit
Parent terms: is a ribosomal subunit
Child terms with annotated genes: organellar small ribosomal subunit (2)
